Set: REGULATORY T CELL MCHUGH HERMAN CONCENSUS
Species: Homo sapiens
Database: SignatureDB (Staudt laboratory)

Genes (18):
CD2, CISH, GADD45G, GBP4, GLRX, GZMB, IL10, IL2RA, LGALS1, LY6E, MDFIC, NCF4, RRM2, S100A10, S100A6, TNFRSF18, TNFRSF4, XBP1
